Organism: Caenorhabditis elegans
Source: Alliance of Genome Resources disease annotations
Evidence codes: IEA electronic annotation

Associated genes (1):
- Y82E9BR.3 (ATP synthase c subunit): implicated via orthology, IEA based on ATPsynC (Dme)

Further genes annotated to more specific terms (7):
F32D8.5, F58F12.1, hpo-18, Y116A8C.27, atp-3, atp-1, ZC262.5

Disease: mitochondrial complex V (ATP synthase) deficiency
A mitochondrial metabolism disease characterized by impaired function of one or more of the proteins making up the mitochondrial proton-transporting ATP synthase complex.
Identifier: DOID:0111143
Parent terms: is a mitochondrial metabolism disease
Child terms with annotated genes: mitochondrial complex V (ATP synthase) deficiency nuclear type 1 (1); mitochondrial complex V (ATP synthase) deficiency nuclear type 2 (1); mitochondrial complex V (ATP synthase) deficiency nuclear type 3 (2); mitochondrial complex V (ATP synthase) deficiency nuclear type 4 (1); mitochondrial complex V (ATP synthase) deficiency nuclear type 5 (1); mitochondrial complex V (ATP synthase) deficiency nuclear type 7 (1)
